Organism: Homo sapiens
Source: Enrichr library Rummagene kinases
Set type: gene sets mined from supplementary tables of open-access papers
Resource: https://rummagene.com/

Genes (20):
- CCL2 (C-C motif chemokine ligand 2)
- CD14 (CD14 molecule)
- CD209 (CD209 molecule)
- CLEC7A (C-type lectin domain containing 7A)
- CR1 (complement C3b/C4b receptor 1 (Knops blood group))
- CR1L (complement C3b/C4b receptor 1 like)
- FCGBP (Fc gamma binding protein)
- FPR1 (formyl peptide receptor 1)
- GLIPR2 (GLI pathogenesis related 2)
- HIVEP3 (HIVEP zinc finger 3)
- HPGDS (hematopoietic prostaglandin D synthase)
- IFI44L (interferon induced protein 44 like)
- IGSF6 (immunoglobulin superfamily member 6)
- LGMN (legumain)
- LITAF (lipopolysaccharide induced TNF factor)
- MYH7B (myosin heavy chain 7B)
- RHOU (ras homolog family member U)
- TPRG1 (tumor protein p63 regulated 1)
- TRPV4 (transient receptor potential cation channel subfamily V member 4)
- TUBA1A (tubulin alpha 1a)

Gene list: PMC9528698-NIHMS1835045-supplement-Supp Table 45 12.Xlsx-Control TTN-Gene TTN
Study: PMC9528698
